PMC2866141__F4
Homo sapiens, Harmonizome dataset PFOCR Pathway Figure Associations 2024

Molecular Basis of Pulmonary Alveolar Proteinosis (Pathway Figure Optical Character Recognition, )

Study: PMC2866141
Link: https://pfocr.wikipathways.org/figures/PMC2866141__F4.html
Set type: pathway
Association: protein-pathway associations extracted from figures in published literature
Measurement: association by literature curation

Genes (8):
CD14 IRAK1 JAK2 MAL MYD88 TIRAP TOLLIP TRAF6
